# autosomal recessive nonsyndromic deafness 74

Organism: Rattus norvegicus
Source: Alliance of Genome Resources disease annotations
Evidence codes: IEA electronic annotation

An autosomal recessive nonsyndromic deafness that has material basis in mutation in the MSRB3 gene on chromosome 12q14.

Associated genes (1):
- Msrb3 (methionine sulfoxide reductase B3): implicated via orthology, IEA based on MSRB3 (Hsa), Msrb3 (Mmu)

Identifier: DOID:0110523
Synonyms: autosomal recessive deafness 74; AUTOSOMAL RECESSIVE NONSYNDROMIC HEARING LOSS 74; DFNB74; MSRB3-RELATED CONDITION
Parent terms: is a autosomal recessive nonsyndromic deafness
